Disease: Loeys-Dietz syndrome 1
Species: Homo sapiens
Database: Rat Genome Database disease ontology annotations
Description: A Loeys-Dietz syndrome that has material basis in heterozygous mutation in the TGFBR1 gene on chromosome 9q22.
Identifier: DOID:0070235
Synonyms: AAT5; familial thoracic aortic aneurysm 5; familial throacic aortic aneurysm 5; Furlong syndrome; LDS1; Loeys-Dietz syndrome, type 2A
Parent terms: is a Loeys-Dietz syndrome; is a thoracic aortic aneurysm
Evidence codes: IAGP association of genotype and phenotype

Genes annotated directly (2):
- TGFBR1 (transforming growth factor beta receptor 1): IAGP from ClinVar; IAGP from OMIM; IAGP from ClinVar PMID:10025408; 14 more
- TGFBR2 (transforming growth factor beta receptor 2): IAGP from ClinVar PMID:16928994; IAGP from ClinVar PMID:25741868
